Intra-Abdominal Hypertension
Homo sapiens, DisGeNET, all sources

UMLS: C2242710
Class: Disease or Syndrome

Score below 0.1, mostly text-mined (17):
- ALPI (alkaline phosphatase, intestinal)
- ALPP (alkaline phosphatase, placental)
- CD47 (CD47 molecule)
- CRK (CRK proto-oncogene, adaptor protein)
- MAPK14 (mitogen-activated protein kinase 14)
- IAPP (islet amyloid polypeptide)
- MAPK1 (mitogen-activated protein kinase 1)
- SFTPB (surfactant protein B)
- SMN1 (survival of motor neuron 1, telomeric)
- SMN2 (survival of motor neuron 2, centromeric)
- AIMP2 (aminoacyl tRNA synthetase complex interacting multifunctional protein 2)
- GRAP2 (GRB2 related adaptor protein 2)
- AHSA1 (activator of HSP90 ATPase activity 1)
- RNF19A (ring finger protein 19A, RBR E3 ubiquitin protein ligase)
- POLDIP2 (DNA polymerase delta interacting protein 2)
- MAGT1 (magnesium transporter 1)
- OCLN (occludin)
